Pathway: Transport of Mature mRNA Derived from an Intronless Transcript
Species: Rattus norvegicus
Database: Reactome, Enrichment Map gene sets
Identifier: R-RNO-159231.1
Note: members projected from human orthologs

Genes (39):
- Nxf1 (nuclear RNA export factor 1)
- Nup85 (nucleoporin 85)
- Tpr (translocated promoter region, nuclear basket protein)
- Nup205 (nucleoporin 205)
- Nup93 (nucleoporin 93)
- Nup214 (nucleoporin 214)
- Nup160 (nucleoporin 160)
- Nup153 (nucleoporin 153)
- Nup88 (nucleoporin 88)
- Sec13 (SEC13, nuclear pore and COPII component)
- Nup98 (nucleoporin 98 and 96 precursor)
- Nup107 (nucleoporin 107)
- Nup42 (nucleoporin 42)
- Ncbp1 (nuclear cap binding protein subunit 1)
- Sympk (symplekin scaffold protein)
- Aaas (aladin WD repeat nucleoporin)
- Nup37 (nucleoporin 37)
- Fip1l1 (factor interacting with PAPOLA and CPSF1)
- Nup62 (nucleoporin 62)
- Nup54 (nucleoporin 54)
- Cpsf3 (cleavage and polyadenylation specific factor 3)
- Rae1 (ribonucleic acid export 1)
- Pom121 (POM121 transmembrane nucleoporin)
- Cpsf1 (cleavage and polyadenylation specific factor 1)
- Nup188 (nucleoporin 188)
- Alyref (Aly/REF export factor)
- Ncbp2 (nuclear cap binding protein subunit 2)
- Nup50 (nucleoporin 50)
- Ranbp2 (RAN binding protein 2)
- Nup210 (nucleoporin 210)
- Cpsf4 (cleavage and polyadenylation specific factor 4)
- Nup133 (nucleoporin 133)
- Nup43 (nucleoporin 43)
- Cpsf2 (cleavage and polyadenylation specific factor 2)
- Eif4e (eukaryotic translation initiation factor 4E)
- Nup155 (nucleoporin 155)
- Ndc1 (NDC1 transmembrane nucleoporin)
- Nup58 (nucleoporin 58)
- Nup35 (nucleoporin 35)
